DPF3 (double PHD fingers 3)
Homo sapiens, ChEA3, ARCHS4 co-expression library

Content: the 300 genes whose expression follows the factor's most closely across public RNA-seq samples

Co-expressed genes (300):
LDB3, MYOM1, ACTN2, SMYD1, MYO18B, TNNC1, UNC45B, RBM24, LMOD2, MYH7B, MYH7, CSRP3, RPL3L, SCN4A, TCAP, MYL3, JPH2, CMYA5, NRAP, TRIM54, SPEG, SMPX, ENO3, MYPN, SYNPO2L,
PYGM, RYR1, TXLNB, CACNA1S, SRL, CKMT2, MYOM2, MB, PGAM2, COX6A2, FITM1, MYOZ1, CASQ1, AMPD1, MYOT, PPP1R3A, ASB10, ADPRHL1, TTN, KLHL38, ANKRD23, PDLIM3, SMCO1, MYBPC2, FBXO40,
MYLK2, PERM1, MYBPC1, FILIP1, OBSCN, TMOD4, LRRC39, SYPL2, HSPB7, SMTNL2, MYOM3, SLN, LRRC2, STYXL2, SLC25A4, NEXN, DHRS7C, TNNT1, CTNNA3, CKM, SH3BGR, MYADML2, SEMA6C, SMTNL1, USP13,
PDE4DIP, TNNT3, MYF6, TNNI2, TMEM38A, APOBEC2, KLHL31, ASB2, ADSS1, PLN, MYOZ2, TRDN, PLPP7, SGCA, MYH2, UCP3, PPP1R3C, DUSP13B, TNNC2, SHISA4, XIRP2, STAC3, KCNJ12, ATP2A1, LRRC30,
FBP2, ZBTB47, HJV, ACTA1, TRIM63, NT5C1A, KLHL34, PRKAG3, CORO6, ALPK3, FHOD3, KLHL41, NEB, LRRC14B, KLHL30, KLHL40, PFKM, MYL2, TRAK1, SDC3, SAMD4A, SHISA8, SGCG, HHATL, TNNI1,
SPTB, ZNF781, MYL1, OVCH1, FHL3, FABP3, RPL7P3, CACNG1, HRC, DUSP29, MLIP, ACTN3, DCAF6, FHL1, PDGFA, POPDC1, CLCN1, OTUD7B, SNTA1, JPH1, TACC2, ALPK2, SVIL, MYH1, ABRA,
MAP4, TRIM72, CFL2, MYOZ3, HMGN1P14, PIGPP4, TPM2, FXYD1, MYLK3, FIZ1, ANKRD2, DCUN1D3, ASCL4, POPDC2, GPR85, MSS51, DMD, LRRC37A, UBTFL9, COX7A1, VGLL2, CASQ2, TCEA3, PCNX2, LRRC20,
COQ8A, CIPC, MYL11, SRPK3, PKIA, KBTBD13, FNDC5, RPS3AP46, AGL, SNAPC5P1, ANK1, DES, SYNPO, DUSP26, UBR3, PRKAA2, XIRP1, TECRL, HSPB6, PPARA, PPP1R12B, CACNB1, CLIC5, MTHFD2P1, MUSTN1,
ASB12, CACNA2D1, FBXL17, KIF1B, ASB5, ZNF106, ART3, RTN2, PFKFB1, HCN4, ATP1A2, FRMD8P1, DNAJB5, FLNC, SGCD, CAV3, RAB12, RNF150, BCDIN3D, CYCSP35, GOLGA6L22, CAPN3, PEBP4, PLCD4, PPARGC1A,
ASB15, DYRK1B, NNT, NEBL, GOLGA6L2, PRDX2P2, GOLGA6D, CAP2, PDLIM5, PPP2R3A, NPY6RP, QKI, CACNA1A, PGM1, SYNPO2, EFR3B, ATP2A2, RHD, RPL18AP14, GOLGA6L10, GOLGA6L7, TXNDC2, RPGRIP1, SIX1, SPATA31D5P,
MYO18A, GPD1L, ITGA7, KLLN, SRRM5, CDKL1, SPATA3, SCUBE1, TBC1D28, PHKA1, NMRK2, GOLGA6B, SENP2, EMX2, RYR2, CAND2, ATP1B2, IDI2, DTNA, EMC10, ACHE, S100A1, ABLIM2, MYBPC3, USP6,
NFIX, TNNT2, GOLGA6L6, KIF1C, GOLGA6L5P, PTP4A3, TBC1D3B, CD47, SCN5A, PTPRZ1, GOLGA6L3P, AKAP6, SCN1B, NOS1, USP2, SLC25A12, SULT1A1, CALML6, FAM187B, KBTBD12, GPR35, MYL4, ZNF37CP, SLC1A3, SPATA31F1
